GO term: macroautophagy
Species: Drosophila melanogaster
Database: Gene Ontology annotations
Description: The autophagic process that proceeds via the formation of an autophagosome.
Identifier: GO:0016236
Parent terms: is a autophagy
Child terms with annotated genes: mitophagy (28); pexophagy (7); ribophagy (1); aggrephagy (4); nucleophagy (16); reticulophagy (18); glycophagy (13); lipophagy (4); autophagosome-lysosome fusion (12); autophagosome maturation (27); autophagosome organization (44)
Aspect: biological process
Evidence codes: IBA biological aspect of ancestor; IEA electronic annotation; IEP expression pattern; IGI genetic interaction; IMP mutant phenotype; ISS sequence or structural similarity

Genes annotated directly (35):
- Atg1 (Autophagy-related 1): involved in, IMP PMID:15296714; IMP PMID:17208179; IMP PMID:18474623; IMP PMID:19066463; 14 more
- Atg10 (Autophagy-related 10): involved in, ISS
- Atg101 (Autophagy-related 101): involved in, IMP PMID:22330894; IMP PMID:24895579; IMP PMID:25882046; IMP PMID:30760524
- Atg12 (Autophagy-related 12): involved in, IMP PMID:15296714; IMP PMID:23873149; IMP PMID:25882046; IMP PMID:29144896
- Atg13 (Autophagy-related 13): involved in, IMP PMID:19225150; IMP PMID:21151027; IMP PMID:22952930; IMP PMID:23873149; 3 more
- Atg14 (Autophagy-related 14): involved in, IMP PMID:22330894; IMP PMID:22952930; IMP PMID:25882046; IMP PMID:32248620
- Atg16 (Autophagy-related 16): involved in, IMP PMID:22952930; IMP PMID:23873149; IMP PMID:25882046; IMP PMID:27708416; 3 more
- Atg17 (Autophagy-related 17): involved in, IMP PMID:22330894; IMP PMID:23819996; IMP PMID:24419107; IMP PMID:25882046; 2 more
- Atg18a (Autophagy-related 18a): involved in, IMP PMID:15296714; IMP PMID:22952930; IMP PMID:23873149; IMP PMID:25882046; 1 more
- Atg2 (Autophagy-related 2): involved in, IMP PMID:15296714; IMP PMID:22952930; IMP PMID:23873149; IMP PMID:25882046
- Atg3 (Autophagy-related 3): involved in, IMP PMID:25882046
- Atg4a (Autophagy-related 4a): involved in, IMP PMID:22952930; IMP PMID:23800266; IMP PMID:25882046
- Atg4b (Autophagy-related 4b): involved in, ISS
- Atg5 (Autophagy-related 5): involved in, IMP PMID:15296714; IMP PMID:23873149; IMP PMID:25882046; ISS; 1 more
- Atg6 (Autophagy-related 6): involved in, IGI with Pi3K59F PMID:18474623; IMP PMID:18474623; IMP PMID:23873149; IMP PMID:25882046
- Atg7 (Autophagy-related 7): involved in, IMP PMID:15296714; IMP PMID:18056421; IMP PMID:21151027; IMP PMID:22952930; 2 more
- Atg8a (Autophagy-related 8a): involved in, IEP PMID:15296714; IMP PMID:22952930; IMP PMID:23873149; IMP PMID:24036278; 1 more
- Atg8b (Autophagy-related 8b): involved in, IEP PMID:15296714
- Atg9 (Autophagy-related 9): involved in, IMP PMID:23800266; IMP PMID:25882046; IMP PMID:29144896
- CG11975 (uncharacterized protein): involved in, IMP PMID:41459814
- CG12084 (uncharacterized protein): involved in, IMP PMID:41115069
- CG13531 (uncharacterized protein): involved in, IMP PMID:40550407
- lqf (liquid facets): involved in, IMP PMID:19305132
- mTor (mechanistic Target of rapamycin): involved in, IMP PMID:25882046
- Pi3K59F (Phosphatidylinositol 3-kinase 59F): involved in, IGI with Atg6 PMID:18474623; IMP PMID:18474623; IMP PMID:22952930; IMP PMID:23873149; 2 more
- Rab18 (Rab18): involved in, IMP PMID:32248620
- Rab3-GAP (Rab3 GTPase activating protein): involved in, IMP PMID:32248620; IBA
- Rab3GAP1 (RAB3 GTPase activating protein subunit 1): involved in, IMP PMID:32248620
- ref(2)P (refractory to sigma P): involved in, IMP PMID:22622177; IMP PMID:25931115
- Sptz (Spastizin): involved in, IMP PMID:40550407
- Uba1 (Ubiquitin activating enzyme 1): involved in, IMP PMID:23873149
- Ubi-p63E (Ubiquitin-63E): involved in, IMP PMID:23873149
- Vps15 (Vacuolar protein sorting 15): involved in, IMP PMID:18326940; IGI with Pi3K59F PMID:18474623; IMP PMID:18474623; IMP PMID:25882046; 1 more
- Vps25 (Vacuolar protein sorting 25): involved in, IEA
- zda (zonda): involved in, IMP PMID:28904211

Genes annotated directly: involved in, IBA (7):
lt, Uvrag, Vps13D, tank, Vti1a, Vps13, Plap

Further genes annotated to more specific terms (64):
Aduk Arl8 Atg18b atl aus bchs Blos1 Blos2 bmm BNIP3 cac car CG11141 CG12010 CG32087 CG42638 CG5676 Cul3 dor EMC6 EndoA Epg5 fab1 Keap1 Lamp1
Mtch mv Nipsnap park Pink1 Rab1 Rab19 Rab2 Rab23 Rab40 Rab7 RabX6 Rack1 Rtnl1 rudhira SH3PX1 Snap29 Snapin stas Sting stj Svip Syx17 Tango5 TER94
TP53INP Trp1 Trpml Ufc1 Ufl1 Ufm1 Vamp7 Vha100-1 Vps11 Vps16A Vps28 Vps39 Vps4 Ykt6
